Organism: Homo sapiens
Source: Harmonizome dataset COMPARTMENTS Curated Protein Localization Evidence Scores
Set type: cellular component
Association: protein-cellular component associations by integrating evidence from manual literature curation
Measurement: association by literature curation

Genes (17):
- SERPINA5 (serpin family A member 5)
- EQTN (equatorin)
- ZP3 (zona pellucida glycoprotein 3)
- TEKT3 (tektin 3)
- IFT88 (intraflagellar transport 88)
- IZUMO1 (izumo sperm-oocyte fusion 1)
- TEX101 (testis expressed 101)
- CD46 (CD46 molecule)
- TRIP11 (thyroid hormone receptor interactor 11)
- BSG (basigin (Ok blood group))
- SPACA1 (sperm acrosome associated 1)
- FLOT2 (flotillin 2)
- SUN1 (Sad1 and UNC84 domain containing 1)
- CAV1 (caveolin 1)
- CAV2 (caveolin 2)
- PCSK4 (proprotein convertase subtilisin/kexin type 4)
- TMEM190 (transmembrane protein 190)

Gene set: acrosomal membrane
The membrane that surrounds the acrosomal lumen. The acrosome is a special type of lysosome in the head of a spermatozoon that contains acid hydrolases and is concerned with the breakdown of the outer membrane of the ovum during fertilization. (Gene Ontology, GO_0002080)
